Curated Gene Ontology annotations of one organism
Evidence codes: ISS sequence or structural similarity

cinnamyl-alcohol dehydrogenase activity (molecular function, GO:0045551)
- CAD1 (Probable cinnamyl alcohol dehydrogenase 1): enables, ISS

coniferyl-alcohol dehydrogenase activity (molecular function, GO:0050268)
- CAD1: enables, ISS

Organism: Aralia cordata
